Organism: Mus musculus
Source: DIANA-TarBase v9

Targets supported by HITS-CLIP (13):
- Bach2 (BTB and CNC homology, basic leucine zipper transcription factor 2)
- Pdha1 (pyruvate dehydrogenase E1 alpha 1)
- Stt3a (STT3, subunit of the oligosaccharyltransferase complex, homolog A (S. cerevisiae))
- Usp14 (ubiquitin specific peptidase 14)
- Elp3 (elongator acetyltransferase complex subunit 3)
- Blmh (bleomycin hydrolase)
- Ctps1 (cytidine 5'-triphosphate synthase 1)
- Eif5 (eukaryotic translation initiation factor 5)
- Akap1 (A kinase anchor protein 1)
- Sec22b (SEC22 homolog B, vesicle trafficking protein)
- Epha4 (Eph receptor A4)
- Ccnd1 (cyclin D1)
- Usb1 (U6 snRNA biogenesis 1)

microRNA: mmu-miR-30f
